microRNA set: RUNX1T1
Species: Homo sapiens
Database: miEAA, TransmiR Transcription factors precursor

microRNAs (287):
hsa-let-7i, hsa-mir-10392, hsa-mir-10396a, hsa-mir-10397, hsa-mir-10400, hsa-mir-106b, hsa-mir-107, hsa-mir-1184-1, hsa-mir-1200, hsa-mir-12119, hsa-mir-12124, hsa-mir-12127, hsa-mir-12136, hsa-mir-1225, hsa-mir-1229, hsa-mir-1234, hsa-mir-124-1, hsa-mir-126, hsa-mir-128-1, hsa-mir-1289-1, hsa-mir-1296, hsa-mir-1301, hsa-mir-1302-4, hsa-mir-1303, hsa-mir-1306,
hsa-mir-1307, hsa-mir-142, hsa-mir-146a, hsa-mir-150, hsa-mir-151a, hsa-mir-1537, hsa-mir-1539, hsa-mir-1908, hsa-mir-191, hsa-mir-1914, hsa-mir-1915, hsa-mir-1976, hsa-mir-199b, hsa-mir-221, hsa-mir-223, hsa-mir-23a, hsa-mir-24-2, hsa-mir-25, hsa-mir-26b, hsa-mir-27a, hsa-mir-2861, hsa-mir-29b-2, hsa-mir-29c, hsa-mir-301a, hsa-mir-3128,
hsa-mir-3134, hsa-mir-3135a, hsa-mir-3138, hsa-mir-3140, hsa-mir-3142, hsa-mir-3150a, hsa-mir-3151, hsa-mir-3154, hsa-mir-3155a, hsa-mir-3157, hsa-mir-3159, hsa-mir-3180-5, hsa-mir-3181, hsa-mir-3186, hsa-mir-3188, hsa-mir-3190, hsa-mir-3191, hsa-mir-3193, hsa-mir-3198-1, hsa-mir-3202-1, hsa-mir-3202-2, hsa-mir-320b-2, hsa-mir-320e, hsa-mir-326, hsa-mir-33a,
hsa-mir-342, hsa-mir-3605, hsa-mir-3613, hsa-mir-3618, hsa-mir-3648-2, hsa-mir-3649, hsa-mir-3652, hsa-mir-3654, hsa-mir-3657, hsa-mir-3658, hsa-mir-3678, hsa-mir-3684, hsa-mir-3691, hsa-mir-378d-2, hsa-mir-3907, hsa-mir-3908, hsa-mir-3909, hsa-mir-3917, hsa-mir-3922, hsa-mir-3926-1, hsa-mir-3939, hsa-mir-3945, hsa-mir-3960, hsa-mir-3972, hsa-mir-3978,
hsa-mir-425, hsa-mir-4260, hsa-mir-4296, hsa-mir-4315-2, hsa-mir-4316, hsa-mir-4326, hsa-mir-4420, hsa-mir-4424, hsa-mir-4425, hsa-mir-4434, hsa-mir-4437, hsa-mir-4442, hsa-mir-4444-1, hsa-mir-4449, hsa-mir-4451, hsa-mir-4453, hsa-mir-4457, hsa-mir-4480, hsa-mir-4485, hsa-mir-4488, hsa-mir-4489, hsa-mir-4496, hsa-mir-4505, hsa-mir-4512, hsa-mir-4513,
hsa-mir-4523, hsa-mir-4525, hsa-mir-4526, hsa-mir-454, hsa-mir-4633, hsa-mir-4639, hsa-mir-4642, hsa-mir-4644, hsa-mir-4651, hsa-mir-4654, hsa-mir-4655, hsa-mir-4657, hsa-mir-4668, hsa-mir-4672, hsa-mir-4677, hsa-mir-4683, hsa-mir-4687, hsa-mir-4688, hsa-mir-4690, hsa-mir-4706, hsa-mir-4710, hsa-mir-4712, hsa-mir-4720, hsa-mir-4722, hsa-mir-4726,
hsa-mir-4727, hsa-mir-4734, hsa-mir-4736, hsa-mir-4738, hsa-mir-4744, hsa-mir-4745, hsa-mir-4747, hsa-mir-4748, hsa-mir-4755, hsa-mir-4761, hsa-mir-4765, hsa-mir-4769, hsa-mir-4771-2, hsa-mir-4772, hsa-mir-4785, hsa-mir-4793, hsa-mir-4804, hsa-mir-5010, hsa-mir-5091, hsa-mir-5093, hsa-mir-5188, hsa-mir-5190, hsa-mir-5193, hsa-mir-548at, hsa-mir-548b,
hsa-mir-548bb, hsa-mir-548c, hsa-mir-548j, hsa-mir-550a-1, hsa-mir-550a-2, hsa-mir-550a-3, hsa-mir-555, hsa-mir-556, hsa-mir-5582, hsa-mir-5584, hsa-mir-5585, hsa-mir-5682, hsa-mir-5690, hsa-mir-5696, hsa-mir-5698, hsa-mir-5706, hsa-mir-583, hsa-mir-586, hsa-mir-597, hsa-mir-604, hsa-mir-606, hsa-mir-6079, hsa-mir-6080, hsa-mir-612, hsa-mir-6125,
hsa-mir-613, hsa-mir-6132, hsa-mir-616, hsa-mir-619, hsa-mir-628, hsa-mir-635, hsa-mir-636, hsa-mir-640, hsa-mir-647, hsa-mir-648, hsa-mir-650, hsa-mir-6511b-1, hsa-mir-6513, hsa-mir-6515, hsa-mir-6516, hsa-mir-652, hsa-mir-6529, hsa-mir-661, hsa-mir-663a, hsa-mir-671, hsa-mir-6717, hsa-mir-6726, hsa-mir-6728, hsa-mir-6730, hsa-mir-6731,
hsa-mir-6732, hsa-mir-6734, hsa-mir-6739, hsa-mir-6753, hsa-mir-6762, hsa-mir-6764, hsa-mir-6766, hsa-mir-6769b, hsa-mir-6771, hsa-mir-6773, hsa-mir-6774, hsa-mir-6779, hsa-mir-6782, hsa-mir-6785, hsa-mir-6787, hsa-mir-6794, hsa-mir-6796, hsa-mir-6799, hsa-mir-6800, hsa-mir-6802, hsa-mir-6803, hsa-mir-6804, hsa-mir-6813, hsa-mir-6832, hsa-mir-6835,
hsa-mir-6837, hsa-mir-6843, hsa-mir-6847, hsa-mir-6848, hsa-mir-6849, hsa-mir-6850, hsa-mir-6853, hsa-mir-6854, hsa-mir-6863, hsa-mir-6870, hsa-mir-6881, hsa-mir-6882, hsa-mir-6883, hsa-mir-6889, hsa-mir-7-1, hsa-mir-7109, hsa-mir-711, hsa-mir-7110, hsa-mir-7111, hsa-mir-7114, hsa-mir-7156, hsa-mir-760, hsa-mir-7705, hsa-mir-7706, hsa-mir-7847,
hsa-mir-7848, hsa-mir-8052, hsa-mir-8074, hsa-mir-8086, hsa-mir-9-3, hsa-mir-922, hsa-mir-92b, hsa-mir-93, hsa-mir-938, hsa-mir-939, hsa-mir-943, hsa-mir-95
